Gene set: rheumatoid arthritis disease specific synovial fluid
Species: Homo sapiens
Database: Harmonizome dataset TISSUES Text-mining Tissue Protein Expression Evidence Scores
Set type: tissue
Association: protein-tissue associations from automated text-mining of biomedical literature
Measurement: association by text-mining

Genes (46):
SSC5D, PLAA, CAPG, CD5L, TTK, CORO1A, PLA2G2A, PLA2G2D, FGL2, HDAC7, BTK, PLA2G1B, CCL4L2, CCR5, MMP3, PLA2G10, CCL4L1, FN1, FCGR2A, CCL17, RNF2, CD69, CALCR, ITGAM, CCL22,
B3GAT1, S100A4, CCL3, CD4, MNDA, SERPINA1, F2RL1, CXCL9, CXCR3, CD80, CTSG, SERPINB1, CCR1, CD163, IL2, ACAN, CCL4, TLR7, TNFSF11, CD86, NELFCD
